Organism: Bos taurus
Source: Gene Ontology annotations
Aspect: molecular function
Evidence codes: IEA electronic annotation

Genes annotated directly (1):
- APLNR (apelin receptor): enables, IEA

GO term: mechanoreceptor activity
Combining with a mechanical force and transmitting the signal from one side of the membrane to the other to initiate a change in cell activity or state as part of signal transduction.
Identifier: GO:0140897
Parent terms: is a transmembrane signaling receptor activity
